Organism: Canis lupus familiaris
Source: Gene Ontology annotations
Aspect: biological process
Evidence codes: IBA biological aspect of ancestor; IEA electronic annotation

Genes annotated directly (2):
- DELE1 (DAP3 binding cell death enhancer 1): involved in, IEA
- HFE (homeostatic iron regulator): involved in, IBA; IEA

GO term: response to iron ion starvation
Any process that results in a change in state or activity of a cell or an organism (in terms of movement, secretion, enzyme production, gene expression, etc.) as a result of a starvation stimulus, deprivation of iron ion.
Identifier: GO:1990641
Parent terms: is a response to metal ion starvation
